Structure: neuropore
Species: Mus musculus
Database: Alliance of Genome Resources curated wild-type expression
Identifier: EMAPA:38003
Parent terms: part of neural ectoderm
Child terms with annotated genes: rostral neuropore (2); caudal neuropore (21)
Aspect: anatomical structure

Genes expressed here (2):
- Hspg2 (perlecan (heparan sulfate proteoglycan 2)): (TS15, immunohistochemistry) PMID:3665768
- Fn1 (fibronectin 1): (TS15, immunohistochemistry) PMID:3665768

Further genes annotated to more specific terms (22):
Myf5, Sapcd2, Cdh1, Ctnnb1, Nav2, Sp6, Myog, Epha2, Rarg, Notch2, Myl9, Zbtb16, Bmper, Ran, Rarb, Gldc, Vcan, T, Dlx5, Sp8, Msx1, Uchl3
